Set: CANT1
Species: Homo sapiens
Database: Enrichr library BioPlex 2017
Set type: proteins that physically interact with the named protein or belong to its complex
Resource: http://bioplex.hms.harvard.edu/

Genes (10):
BZW2, DKKL1, GINM1, ITGA6, LRIG1, NCEH1, RUSF1, SLC39A9, TGFBR3, TOR1AIP2
